Mevinphos
Homo sapiens, Harmonizome dataset CTD Gene-Chemical Interactions

A dialkyl phosphate that has formula C7H13O6P. (Chemical Entities of Biological Interest Ontology, CHEBI_38725)

Link: http://ctdbase.org/detail.go?type=chem&acc=D008799
Set type: chemical
Association: gene-chemical associations by manual literature curation
Measurement: association by literature curation

Genes (10):
CHRM4, NOS2, RELA, IL2, NFKB1, NOS1, NOX1, CHRM2, AGTR2, ACHE
